# PMC9589005-mmc2.xlsx-DP DN 2-Unnamed 0

Organism: Homo sapiens
Source: Enrichr library Rummagene signatures
Set type: gene sets mined from supplementary tables of open-access papers
Resource: https://rummagene.com/

Labelled down (11):
- KLRB1 (killer cell lectin like receptor B1)
- MAF (MAF bZIP transcription factor)
- ZFP36 (ZFP36 zinc finger CCCH-type)
- RASGRP1 (RAS guanyl releasing protein 1)
- ATP1B3 (ATPase Na+/K+ transporting subunit beta 3)
- CREM (cAMP responsive element modulator)
- GLUL (glutamate-ammonia ligase)
- GPR183 (G protein-coupled receptor 183)
- ARL6IP5 (ARF like GTPase 6 interacting protein 5)
- HSPH1 (heat shock protein family H (Hsp110) member 1)
- TXNIP (thioredoxin interacting protein)

Study: PMC9589005
